Synaptic term: neurotransmitter catabolic process
Species: Homo sapiens
Database: SynGO expert annotations, shown on human orthologs
Identifier: GO:0042135
Parent terms: under metabolism

Genes annotated directly (2):
- ACHE (acetylcholinesterase (Yt blood group)): (Intact tissue, none of the above, Enzyme assay) PMID 26820598
- COMT (catechol-O-methyltransferase): (Intact tissue, Genetic transformation, Voltammetry assay) PMID 20626558
